# Uterine Cancer

Organism: Homo sapiens
Source: DisGeNET, all sources
Class: Neoplastic Process

Score 0.3 or more (10):
HMGA1, BARD1, CDKN1B, CSF3, HOXB9, INHBA, KRAS, SMAD3, BAP1, PROM1

Score 0.1 to 0.3 (1):
- MSH2 (mutS homolog 2)

Score below 0.1, mostly text-mined (43):
BRCA1, PIK3CA, PTEN, BRCA2, ERBB2, FOXA2, PGR, PPP2R1A, STK11, ACAT1, CCND1, BCL2, CDKN2A, CLDN3, CCN2, CTSL, EPHA2, FOLR1, HSPA8, SMAD2, MBL2, MDH2, PDCD1, PDGFRA, PIK3CB,
PIK3CD, PIK3CG, PTPA, PTK2, AURKA, ZEB1, TP53, XRCC3, ABCF2, NES, SLC39A6, SPA17, CDC42SE2, RHOU, RNF26, CCDC54, CTCFL, MIR222

UMLS: C0153567
